Gene list: abnormal central pattern generator function
Species: Mus musculus (genes given as human orthologs)
Database: Harmonizome dataset MPO Gene-Phenotype Associations
Description: any functional anomaly of the neural networks that produce rhythmic patterned output without sensory input and underlie rhythmic motor patterns (Mammalian Phenotype Ontology, MP_0003880)
Link: http://www.informatics.jax.org/searches/Phat.cgi?id=MP:0003880
Set type: phenotype
Association: gene-phenotype associations from phenotyping studies of knockout mice
Measurement: association by various assays depending on phenotype

Genes (11):
DBX1, SLC17A6, NDUFS4, EPHA4, EFNB3, NDN, KDM6B, ROBO3, SLC12A5, DSCAM, CHN1
